GO term: thymidine metabolic process
Species: Arabidopsis thaliana
Database: Gene Ontology annotations
Description: The chemical reactions and pathways involving thymidine, deoxyribosylthymine thymine 2-deoxyriboside, a deoxynucleoside very widely distributed but occurring almost entirely as phosphoric esters in deoxynucleotides and deoxyribonucleic acid, DNA.
Identifier: GO:0046104
Synonyms: deoxyribosylthymine metabolic process; deoxyribosylthymine metabolism; thymidine metabolism
Parent terms: is a pyrimidine deoxyribonucleoside metabolic process
Aspect: biological process
Evidence codes: IMP mutant phenotype

Genes annotated directly (2):
- PEN3: involved in, IMP PMID:28623273
- DUT1 (DUTP-PYROPHOSPHATASE-LIKE 1): involved in, IMP PMID:35861422
